Organism: Arabidopsis thaliana
Source: Gene Ontology annotations
Aspect: molecular function
Evidence codes: IBA biological aspect of ancestor; IDA direct assay; IEA electronic annotation

Genes annotated directly (4):
- ITPK1 (Inositol 1,3,4-trisphosphate 5/6-kinase family protein): enables, IEA; IBA
- AT4G08170 (Inositol 1,3,4-trisphosphate 5/6-kinase family protein): enables, IDA PMID:17698066; IEA; IBA
- ITPK4 (inositol 1,3,4-trisphosphate 5/6-kinase 4): enables, IDA PMID:17698066; IEA; IBA
- AT4G33770 (Inositol 1,3,4-trisphosphate 5/6-kinase family protein): enables, IDA PMID:17698066; IEA; IBA

GO term: inositol-3,4,5,6-tetrakisphosphate 1-kinase activity
Catalysis of the reaction: 1D-myo-inositol 3,4,5,6-tetrakisphosphate + ATP = 1D-myo-inositol 1,3,4,5,6-pentakisphosphate + ADP + H+.
Identifier: GO:0047325
Synonyms: inositol 3,4,5,6-tetrakisphosphate 1-kinase activity
Parent terms: is a inositol tetrakisphosphate kinase activity
